# LINC01514

Organism: Homo sapiens
Source: Enrichr library lncHUB lncRNA Co-Expression
Set type: genes whose expression correlates most with the named gene across public RNA-seq samples
Resource: https://amp.pharm.mssm.edu/lnchub/

Genes (100):
RNF222, DEFA5, LCE6A, DKK4, VSIG8, ASCL5, LCE3E, SPRR5, RBP1, FLG2, SPRR1A, PLA2G4D, FGF3, ABHD12B, LCE3D, MORC1, MSX2, TCHH, CST1, PLA2G4E, PLA2G3, KREMEN1, BMP4, SDR9C7, LCE2A,
WNT16, FGF20, BPIFC, PNPLA1, ACER1, SLURP1, CEP112, KRT1, PRSS56, DLX4, SPRR2B, TRPV3, FAM25A, ERVMER34-1, CD8B2, LGALSL, FAM25C, LCE2D, KPRP, THEM5, NEU2, MYH7B, LIPN, C6orf15, EPGN,
IQCH, KRTDAP, GSDMA, KRT2, LCE2B, WFDC12, PRR9, ALOX12B, ASPRV1, KLK9, DLX3, SP5, SPRR2E, RPTN, NKPD1, PREB, NKD1, RDH12, EIPR1, LCE3A, CLDN17, LYPD5, IL36RN, KRT3, DSG1,
DSC1, LCE2C, KRT76, ASPSCR1, KRT75, CDSN, ENTPD8, KRT10, MT4, ALOXE3, SBSN, FAM25G, APCDD1, SPRR1B, AMBN, SPRR2G, IVL, LIPK, IL38, HRNR, KRT74, PSORS1C1, SLC1A5, PLA2G4B, LY6G6C
